early cellular replicative senescence
Mus musculus (genes given as human orthologs), Harmonizome dataset MPO Gene-Phenotype Associations

increase in the progression of the process in which a cell progresses from its inception to the end of its lifespan, which occurs as the cell continues cycles of growth and division (Mammalian Phenotype Ontology, MP_0008008)

Link: http://www.informatics.jax.org/searches/Phat.cgi?id=MP:0008008
Set type: phenotype
Association: gene-phenotype associations from phenotyping studies of knockout mice
Measurement: association by various assays depending on phenotype

Genes (46):
USP4, PRMT6, EP300, UBC, TPP2, SCMH1, RTEL1, ACD, ERCC1, COMMD3-BMI1, TERF1, ATMIN, CDK5RAP2, ZNF277, SKIL, CTC1, BRCA1, CDC14B, MCM9, BRCA2, CKS1B, TP63, UIMC1, BUB1, TRIM27,
TERT, YBX1, KDM5A, PATZ1, CLPP, CUL7, DICER1, PHC2, ELOA, SLX4, PPP1R13L, HIF1A, EWSR1, XRCC6, PA2G4, SIRT6, KMT2A, ATR, TP53, RAD9B, BUB1B
